Organism: Macaca mulatta
Source: Gene Ontology annotations
Aspect: molecular function
Evidence codes: IBA biological aspect of ancestor; IEA electronic annotation

Genes annotated directly (3):
- BCO1: enables, IBA; IEA
- BCO2: enables, IBA
- RPE65 (retinoid isomerohydrolase RPE65): enables, IBA

GO term: beta-carotene 15,15'-dioxygenase activity
Catalysis of the reaction: all-trans-beta-carotene + O2 = 2 all-trans-retinal.
Identifier: GO:0003834
Parent terms: is a oxidoreductase activity, acting on single donors with incorporation of molecular oxygen, incorporation of two atoms of oxygen
